microRNA: hsa-miR-516b-5p
Species: Homo sapiens
Database: ENCORI (starBase), predicted sites supported by Argonaute CLIP-seq

Targets (1364):
A4GALT, AAK1, AARS1, ABCD1, ABHD2, ABI2, ABL2, AC004687.2, AC012184.2, AC013477.1, AC018523.2, AC025165.6, AC073508.2, AC093525.2, AC105052.3, AC244197.3, AC253536.7, ACAD11, ACADM, ACBD3, ACER3, ACO1, ACP1, ACTN4, ADAMTS19,
ADAR, ADCY6, ADD1, ADD3, ADGRG6, ADH5, ADIPOR2, AFAP1, AFF4, AGO1, AGO2, AGPS, AIF1L, AKAP1, AKAP11, ALAS1, ALDH18A1, ALDH3A2, ALG10, ALPL, ALX4, AMBRA1, AMD1, ANAPC16, ANGEL2,
ANKRD40, ANKRD52, ANP32E, ANTXR1, ANXA2, ANXA6, AP001931.2, AP002748.5, AP2B1, AP3M1, APC, APEX1, APH1A, API5, APLP2, APOBEC3C, ARCN1, AREL1, ARF6, ARFGEF2, ARHGAP1, ARHGAP12, ARHGAP29, ARHGAP32, ARHGAP5,
ARHGEF12, ARHGEF25, ARHGEF39, ARID1A, ARID3A, ARID5B, ARK2C, ARL6IP5, ARL8B, ARMC1, ARMCX2, ARNT2, ARPC3, ARRDC4, ARSJ, ASB6, ATF3, ATG12, ATG14, ATOX1, ATP13A3, ATP1A2, ATP1B3, ATP2A2, ATP2B1,
ATP2B4, ATP6V0C, ATP6V1C1, ATP8B1, ATPAF2, ATRN, ATXN1, ATXN7, ATXN7L3, ATXN7L3B, AXL, AZIN1, B3GNT2, B4GALT1, B4GALT5, BANF1, BARD1, BASP1, BBS1, BBX, BCAT1, BCL2, BCL2L2, BCL2L2-PABPN1, BCL7A,
BCL7B, BHLHE40, BICD2, BICRAL, BKGD, BLOC1S6, BLTP1, BLTP3A, BMP2, BRCA1, BRCC3, BRD10, BRD4, BRD8, BST2, BTRC, BZW1, C14orf132, C19orf12, C19orf47, C1orf198, C1orf21, C1orf226, C2orf68, C4orf46,
C5orf22, C6orf62, C6orf89, CABLES2, CACNA2D1, CACUL1, CAD, CALCRL, CALD1, CALM3, CAMTA2, CAND1, CANX, CAPNS1, CAPRIN2, CAPZA1, CASC3, CASP2, CAST, CAVIN1, CBL, CBR3, CBX2, CBX3, CBX6,
CBX8, CCDC174, CCDC6, CCDC80, CCDC88A, CCDC93, CCDC97, CCND1, CCND2, CCNE1, CCNG1, CCNJ, CCR7, CCS, CCSAP, CCT5, CD109, CD164, CD34, CD4, CD53, CD59, CD69, CDC14B, CDC23,
CDC50A, CDC7, CDCA5, CDCA8, CDH3, CDIN1, CDK12, CDK16, CDK18, CDK6, CELF4, CELSR3, CEMIP, CENPB, CEP350, CEP97, CERS2, CERS6, CETN3, CGGBP1, CHAF1B, CHAMP1, CHCHD2, CHD2, CHD5,
CHKB-CPT1B, CHLSN, CHML, CHRNB2, CHST14, CHST15, CHSY1, CILK1, CIZ1, CLCC1, CLCN3, CLCN7, CLDN12, CLDN7, CLDND1, CLIC4, CLN6, CLTC, CMKLR1, CMTM4, CNDP1, CNNM1, CNOT6, CNOT6L, CNOT8,
CNTN2, CNTNAP2, COL18A1, COL6A2, COPB1, COPS2, COTL1, COX15, COXFA4, CPEB2, CPLX2, CPOX, CPT1A, CPT1B, CPTP, CREB3L2, CRIPT, CRKL, CRTC3, CRY2, CSF1, CSGALNACT2, CSNK1G1, CSNK1G3, CSNK2A1,
CSRNP3, CSRP1, CTNNA1, CTNND1, CTSD, CTSS, CTTN, CTTNBP2NL, CXADR, CXCL12, CYB561, CYB561D1, CYBB, CYBRD1, CYP51A1, CYTH1, CYTH3, DACT1, DAG1, DBN1, DCAF5, DCBLD2, DCK, DCLK1, DCP1A,
DCP2, DCTPP1, DCUN1D3, DDAH1, DDIT4, DDT, DDX11, DDX17, DDX19A, DDX21, DDX3X, DEK, DENND1A, DEPDC1, DERL1, DERL2, DESI2, DGCR2, DHCR24, DHFR, DHX34, DICER1, DLAT, DLC1, DLG2,
DLGAP4, DMTF1, DMXL1, DNAAF10, DNAJA2, DNAJB1, DNAJB5, DNAJC30, DNMBP, DNMT3A, DOLPP1, DPF2, DPH2, DPM2, DPY19L4, DRC4, DST, DUS4L-BCAP29, DUSP3, DUSP5, DVL3, DYSF, E2F1, EARS2, EDEM1,
EDN2, EDRF1, EEF2, EEIG1, EFR3A, EGFR, EGLN3, EHD1, EHD4, EIF1AD, EIF4A1, EIF4E2, EIF4G1, EIF5, ELAVL1, ELK4, ELL, ELOF1, ELOVL1, ELOVL2, EMC1, EMC7, EMP1, ENAH, ENTR1,
EP300, EPAS1, EPB41, EPB41L3, EPG5, EPHB4, EPN2, ERBB3, ERGIC1, ERP29, ERRFI1, ESR1, ETF1, ETNK2, ETV6, EVC, EXOC7, EXOC8, F5, FADS2, FAIM2, FAM114A1, FAM168B, FAM219B, FAM222B,
FAM234B, FAM8A1, FAT3, FBXL20, FBXO21, FBXO22, FBXO28, FBXO41, FCHSD2, FECH, FGF2, FGFBP3, FGFRL1, FHL1, FIGNL1, FJX1, FKBP1A, FKBP1C, FKTN, FLT1, FMC1-LUC7L2, FMNL3, FNBP1, FNDC3B, FOSL2,
FOXA1, FOXK1, FOXK2, FOXN3, FOXO1, FOXO3, FOXP4, FOXRED2, FRAT2, FRMD6, FRS2, FRYL, FSTL1, FUT1, FUT9, FXR1, FYTTD1, FZD5, G3BP2, GAA, GAB2, GALNT10, GALNT2, GALNT3, GANAB,
GARRE1, GATA4, GATA6, GATAD1, GATAD2A, GATAD2B, GATD1, GATM, GBP1, GCLC, GFM1, GGA3, GID8, GIGYF1, GIMAP6, GIPC2, GIT1, GJC1, GLCCI1, GLCE, GLI2, GLOD4, GLYR1, GNAI2, GNAS,
GNE, GNPNAT1, GOLGA3, GOLGA7, GOLGB1, GOLPH3L, GPATCH4, GPC1, GPM6B, GPR107, GPR158, GPT2, GRAMD2B, GRB10, GRB2, GRHL2, GRIN2D, GRK3, GTF2F1, GTF3C1, GTF3C4, GXYLT1, GYS1, H6PD, HABP4,
HACD2, HCN2, HECTD4, HEG1, HELLS, HIC1, HIF1AN, HIF3A, HIGD1A, HIP1, HIPK1, HIPK2, HIVEP1, HLA-B, HLA-C, HMG20A, HMGA2, HMGXB4, HNRNPA3, HNRNPAB, HNRNPH2, HOXD1, HS3ST1, HS6ST1, HTT,
IBA57, ICAM1, ICMT, IDS, IFI6, IFNGR2, IFT54, IFT70A, IGDCC3, IGF2BP3, IGFBP4, IGHMBP2, IKBKB, IL17RE, IL1R1, IL6R, IL6ST, IMPACT, INHBB, INHBE, INO80D, INPP5A, INSIG2, IPO7, IQCB1,
IQSEC1, IQSEC2, IQSEC3, IRS4, ISCA1, ISCA2, ITCH, ITGA10, ITGA2, ITGA5, ITPRID2, ITPRIPL2, JADE1, JADE2, JAZF1, JCAD, JMJD1C, JOSD1, JPT2, JUP, KARS1, KAT6A, KCNIP1, KCNIP2, KCNK1,
KCNMA1, KCTD2, KDM1B, KDM2A, KDM3A, KDM3B, KDM5A, KHNYN, KIAA1671, KIAA1958, KIF1A, KIF3B, KITLG, KLF15, KLHL15, KLHL18, KLHL24, KLK4, KMT2A, KMT2C, KPNA4, KPNA6, KREMEN2, LAMP1, LAMP3,
LARP4B, LARS2, LAYN, LIFR, LIN7C, LIPG, LIX1L, LMBR1, LMNB2, LNPEP, LNX2, LONP2, LOXL2, LPGAT1, LPIN2, LPL, LRRC58, LRRC59, LRRC61, LRRTM3, LSM12, LSS, LUC7L2, LUZP1, LY6K,
LYRM7, LYSMD1, MACROH2A1, MAFG, MAGT1, MAK16, MALT1, MAMLD1, MAP1B, MAP3K21, MAP3K3, MAP4K4, MAPK1, MAPK14, MAPRE2, MARCHF5, MARCKS, MARF1, MAST4, MAVS, MAZ, MBP, MCAM, MCC, MCM3,
MECP2, MED13L, MED22, MEGF9, METTL16, MEX3A, MEX3D, MFF, MFHAS1, MFSD12, MGLL, MICAL3, MID1IP1, MIEF1, MIER1, MIER3, MIGA2, MIMS2, MKLN1, MLLT1, MLXIP, MMP1, MMP16, MMP2, MNT,
MOB1A, MOGS, MPZ, MRPL11, MRPL19, MRPS25, MRPS35, MRS2, MSI2, MSN, MSRB3, MTAP, MTCH1, MTUS1, MTX3, MXD4, MYH10, MYH9, MYL12B, MYO1C, MYO5A, MYO9A, MYPOP, NAA15, NAA30,
NACC2, NAMPT, NAP1L1, NAT9, NAV1, NAV2, NAV3, NCALD, NCAPG, NCAPG2, NCBP3, NCOA2, NCOA3, NCOA4, NCOR2, NDFIP2, NDRG4, NDST1, NECAB1, NECTIN1, NECTIN2, NEDD4, NEFL, NEMP1, NF1,
NF2, NFAT5, NFATC3, NFIB, NFIX, NHLRC3, NHSL3, NID1, NIF3L1, NIN, NIPBL, NIPSNAP2, NISCH, NKRF, NLE1, NLGN2, NOP16, NOTCH1, NOVA1, NPEPPS, NPHP3-ACAD11, NR1H2, NR2C2, NR4A1, NR4A2,
NR6A1, NRAS, NRP2, NSD2, NSUN2, NT5C2, NT5DC3, NTRK2, NUAK2, NUCKS1, NUDCD3, NUDT19, NUDT21, NUFIP2, NUP160, NUP210, NUP50, NUP58, NVL, OAS2, OBI1, OCRL, ODR4, OGFOD1, OLA1,
OLFML2A, OLR1, ONECUT2, ORC2, ORMDL3, OS9, OSBPL3, OSTC, OTUD3, OXR1, PABPC4, PABPN1, PAICS, PAK2, PALM2AKAP2, PARP12, PATL1, PATZ1, PBX3, PCDH18, PCDHGA1, PCDHGA10, PCDHGA11, PCDHGA12, PCDHGA2,
PCDHGA3, PCDHGA4, PCDHGA5, PCDHGA6, PCDHGA7, PCDHGA8, PCDHGA9, PCDHGB1, PCDHGB2, PCDHGB3, PCDHGB4, PCDHGB5, PCDHGB6, PCDHGB7, PCDHGC3, PCDHGC4, PCDHGC5, PCGF2, PCGF5, PCID2, PCNP, PCNT, PDCD4, PDE3A, PDE4D,
PDGFA, PDGFRA, PDIA4, PDK3, PDLIM5, PDP2, PDPK1, PDPR, PDZD2, PEBP1, PEF1, PEG10, PERP, PGRMC1, PHC3, PHETA1, PHF21A, PHLPP2, PHTF2, PI15, PI4KB, PIGS, PIM1, PIN1, PIP4K2A,
PIP5K1A, PISD, PITHD1, PITPNB, PJA2, PKDCC, PKP2, PLAGL2, PLCL1, PLEC, PLEKHA5, PLEKHB1, PLLP, PLXND1, PMP22, PMPCB, PNKD, PNMA1, PNMA2, PODXL, POFUT1, POGK, POGZ, POLDIP3, POLE3,
POLR2D, POLR2G, POLR2J3, POLR3H, POPDC1, PPAT, PPP1R12A, PPP1R8, PPP2R1B, PPP2R5A, PPP4C, PPTC7, PREB, PREPL, PRKAA2, PRKAR1A, PRKD3, PRMT5, PRMT6, PROSER1, PROX1, PRPF8, PRRC2C, PRRX1, PSD3,
PSME1, PSME3, PTAR1, PTBP1, PTEN, PTGES, PTGES3, PTGS1, PTK2, PTMS, PTPDC1, PTPN11, PTPN14, PTPN9, PTPRB, PTTG1IP, PUM1, PVR, PWP1, PXN, RAB11FIP1, RAB11FIP2, RAB22A, RAB34, RAB6B,
RAB8B, RABGAP1, RAD23B, RAD9A, RAF1, RAI1, RALBP1, RALGAPB, RALGPS2, RANBP6, RAP1A, RAP1B, RAP2B, RAPGEF1, RAPH1, RARA, RARS1, RASA1, RASAL2, RASSF8, RBFOX1, RBFOX2, RBM26, RBM28, RBM33,
RBM47, RBM5, RC3H1, RCC2, RCOR1, RDH11, REST, REXO2, RFX7, RGS4, RHBDD1, RHOT1, RHOU, RIC8B, RIMS4, RMND5A, RND3, RNF125, RNF168, RNF217, RNF41, RNF43, RNF6, RO60, ROBO4,
ROCK2, RPL22, RPL23A, RPN2, RPRD1B, RPS20, RPS6KA2, RPS6KB2, RRBP1, RSL1D1, RTF2, RTL6, RTL8A, RTL8C, RUBCN, RUNX1, RYBP, S100A16, S1PR3, SAE1, SAMD12, SAMD4B, SAMD8, SAP30BP, SAPCD2,
SAR1B, SASH1, SAV1, SBDS, SCAF11, SCARB2, SCD, SCML1, SCN2A, SCRN1, SDAD1, SDC4, SEC22C, SEC61A1, SEC63, SELENON, SEMA3A, SEMA6C, SEPTIN10, SEPTIN2, SERPINE2, SESN2, SESTD1, SF3A1, SFT2D3,
SFXN5, SGCB, SH2B3, SH3BGRL2, SH3BP2, SH3GLB1, SH3PXD2A, SHANK3, SHC1, SIAH2, SIGMAR1, SIK2, SIN3B, SIPA1L1, SIRAL2, SKIL, SLC10A7, SLC11A2, SLC12A2, SLC12A6, SLC12A7, SLC16A3, SLC16A7, SLC1A2, SLC1A5,
SLC25A23, SLC25A25, SLC25A37, SLC25A44, SLC27A1, SLC29A3, SLC2A4, SLC30A6, SLC31A1, SLC35E1, SLC35F6, SLC35G1, SLC36A4, SLC38A1, SLC38A2, SLC39A14, SLC41A1, SLC44A1, SLC44A2, SLC45A4, SLC4A7, SLC5A3, SLC6A6, SLC75A1, SLC7A1,
SLC7A11, SLC7A6OS, SLC9A1, SMAD2, SMAD5, SMARCA4, SMARCC1, SMARCC2, SMARCD2, SMARCE1, SMC2, SMG5, SMPD3, SMURF2, SMYD4, SNAPC3, SNX27, SOAT1, SOBP, SOCS4, SON, SORBS1, SOX12, SOX7, SPAG9,
SPCS3, SPG21, SPIRE1, SPOCD1, SPOP, SPRY2, SPTAN1, SPTBN1, SPTY2D1, SREK1IP1, SRPRA, SRRM2, SRSF1, SRSF4, SRSF7, SRSF9, SS18L1, SSH1, SSH2, SSR2, SSX2IP, ST3GAL4, ST6GAL1, ST8SIA3, STAC,
STAG2, STARD13, STAT1, STAT3, STAU1, STC1, STEAP2, STIM2, STK17A, STK25, STK35, STK4, STMN1, STMN3, STOM, STRAP, STRN4, STX3, STYX, SUGP2, SUMF2, SUN2, SUPT4H1, SURF6, SYF2,
SYNCRIP, SYNE1, SYNPR, SYNRG, SYP, SYS1, SYVN1, TACC1, TAF11, TAF2, TAF4, TAF7, TAFA5, TAL1, TALDO1, TANC2, TAOK1, TARDBP, TBC1D10B, TBC1D13, TBC1D14, TBC1D20, TBX2, TCAF1, TCF4,
TCF7L2, TCP11L1, TDG, TEAD1, TEF, TENT5A, TET3, TEX261, TFAM, TFRC, TGFBI, TGFBR2, TGIF2, TGOLN2, THAP6, THRB, THY1, TIMM17B, TIMM21, TIMM50, TIMP3, TJAP1, TKFC, TLE3, TLE5,
TM9SF3, TMBIM6, TMEM115, TMEM120B, TMEM181, TMEM184B, TMEM229B, TMEM255A, TMEM33, TMEM39A, TMEM50B, TMEM70, TMF1, TMPO, TMPPE, TMTC3, TMX4, TNFRSF12A, TNKS, TNPO2, TNS4, TOB2, TOR3A, TP53BP1, TP53BP2,
TP53I11, TPCN1, TPD52, TPGS2, TPM4, TPP1, TPP2, TRAPPC14, TRAPPC3, TRDMT1, TRIB1, TRIM11, TRIM14, TRIM2, TRIOBP, TRMT10B, TSHZ1, TSN, TSNAX, TSPAN1, TSPAN14, TSPAN33, TSPAN4, TSPAN9, TSR2,
TTBK2, TTYH2, TUB, TUBA1B, TUBA1C, TUBGCP2, TULP4, TYW3, UAP1, UAP1L1, UBC, UBE2E2, UBE2L3, UBE2Q1, UBE2R2, UBE2W, UBE2Z, UBE3B, UBE4A, UBN2, UBR1, UBXN4, ULK2, UNG, UPF1,
UPK3BL1, USP14, USP34, USP38, USP53, USP9X, VAMP2, VAMP3, VANGL1, VAT1, VCL, VDAC1, VEGFA, VGLL3, VIRMA, VPS13B, VPS37B, VPS37C, WARS1, WASF2, WDFY2, WDR1, WDR26, WDR33, WDR36,
WDR82, WNT7B, WSB1, WTAP, XPO4, XPOT, XRCC5, XXYLT1, YARS2, YOD1, YTHDF1, YTHDF3, Z83844.1, ZBED4, ZBTB33, ZBTB38, ZBTB4, ZBTB47, ZBTB5, ZC3H4, ZCCHC24, ZCCHC4, ZDBF2, ZDHHC20, ZDHHC9,
ZFAND5, ZFHX3, ZFP1, ZFP36, ZFP36L2, ZHX3, ZKSCAN1, ZMIZ1, ZMYM2, ZMYM3, ZMYND11, ZNF106, ZNF124, ZNF2, ZNF26, ZNF264, ZNF277, ZNF451, ZNF507, ZNF512B, ZNF587, ZNF589, ZNF609, ZNF620, ZNF621,
ZNF652, ZNF654, ZNF664, ZNF740, ZNF772, ZNF84, ZNFX1, ZNRF2, ZRANB1, ZSCAN25, ZSCAN29, ZSWIM1, ZSWIM4, ZYG11B
